Organism: Homo sapiens
Source: miEAA, miRPathDB GO Biological process mature

microRNAs (84):
hsa-let-7b-5p, hsa-let-7c-5p, hsa-let-7f-2-3p, hsa-miR-101-3p, hsa-miR-10b-5p, hsa-miR-1181, hsa-miR-1185-1-3p, hsa-miR-1185-2-3p, hsa-miR-124-3p, hsa-miR-125a-5p, hsa-miR-126-3p, hsa-miR-128-3p, hsa-miR-133a-3p, hsa-miR-133b, hsa-miR-135a-5p, hsa-miR-138-5p, hsa-miR-139-5p, hsa-miR-140-5p, hsa-miR-141-3p, hsa-miR-144-3p, hsa-miR-145-5p, hsa-miR-146a-5p, hsa-miR-148a-3p, hsa-miR-153-3p, hsa-miR-155-3p,
hsa-miR-155-5p, hsa-miR-181a-5p, hsa-miR-181b-5p, hsa-miR-182-5p, hsa-miR-19a-3p, hsa-miR-200a-3p, hsa-miR-200b-3p, hsa-miR-200c-3p, hsa-miR-203a-3p, hsa-miR-204-5p, hsa-miR-205-5p, hsa-miR-206, hsa-miR-21-5p, hsa-miR-218-5p, hsa-miR-22-3p, hsa-miR-221-3p, hsa-miR-222-3p, hsa-miR-223-3p, hsa-miR-23a-3p, hsa-miR-26a-5p, hsa-miR-27a-3p, hsa-miR-27a-5p, hsa-miR-27b-3p, hsa-miR-29a-3p, hsa-miR-29b-3p,
hsa-miR-30a-3p, hsa-miR-30a-5p, hsa-miR-30c-5p, hsa-miR-339-3p, hsa-miR-33a-5p, hsa-miR-33b-5p, hsa-miR-34a-3p, hsa-miR-34a-5p, hsa-miR-34c-3p, hsa-miR-3678-3p, hsa-miR-3678-5p, hsa-miR-3692-3p, hsa-miR-376c-3p, hsa-miR-378b, hsa-miR-422a, hsa-miR-429, hsa-miR-448, hsa-miR-4720-3p, hsa-miR-494-3p, hsa-miR-497-5p, hsa-miR-548ac, hsa-miR-548bb-3p, hsa-miR-548d-3p, hsa-miR-548h-3p, hsa-miR-548z,
hsa-miR-574-3p, hsa-miR-6074, hsa-miR-6716-3p, hsa-miR-675-5p, hsa-miR-6826-5p, hsa-miR-9-5p, hsa-miR-92a-3p, hsa-miR-93-5p, hsa-miR-96-5p

microRNA set: cellular response to hormone stimulus
